Compound: XMD8-85
Species: Homo sapiens
Database: Probes & Drugs

Targets (8):
- GAK (cyclin G associated kinase): biochemical pActivity 6.35
- MAPK7 (mitogen-activated protein kinase 7): biochemical pActivity 7.72; cellular pActivity 6.89
- TNK2 (tyrosine kinase non receptor 2): biochemical pActivity 6.19
- DCLK2 (doublecortin like kinase 2): biochemical pActivity 8.0
- LRRK2 (leucine rich repeat kinase 2): biochemical pActivity 7.56
- TNK1 (tyrosine kinase non receptor 1): biochemical pActivity 7.54
- DCLK1 (doublecortin like kinase 1): biochemical pActivity 8.44
- BRD4 (bromodomain containing 4): biochemical pActivity 6.05
